# Abnormal Lung Morphology (MP:0001175)

Organism: Mus musculus
Source: Enrichr library KOMP2 Mouse Phenotypes 2022
Set type: genes associated with a phenotype
Resource: https://www.mousephenotype.org/

Genes (40):
Serpinb10, Twist2, Abcb11, Clstn3, Mpz, Cldn18, Tmem100, Meak7, Tyro3, Dync1li1, Nhsl1, Tmem116, Bcas1, Thbs1, Thoc6, Slc29a3, Trim9, Pcsk1n, Adk, Hgsnat, Clrn1, Raly, Kcnab3, Cox20, Dnal1,
Lrrc56, Otub1, Lrrc8a, Chchd7, Dram1, Btbd18, Ncf1, Pdcd6ip, Slc23a3, Mmachc, Xdh, Adnp2, Ifng, Lrrtm2, Hook3
